radial pattern formation
Arabidopsis thaliana, Gene Ontology annotations

The regionalization process that results in defined areas around a point in which specific types of cell differentiation will occur.

Identifier: GO:0009956
Parent terms: is a regionalization
Child terms with annotated genes: radial axis specification (3); phyllotactic patterning (8); root radial pattern formation (9)
Aspect: biological process
Evidence codes: IBA biological aspect of ancestor; IMP mutant phenotype

Genes annotated directly (6):
- KAN (Homeodomain-like superfamily protein): acts upstream of or within, IMP PMID:14561401
- REV (Homeobox-leucine zipper family protein / lipid-binding START domain-containing protein): acts upstream of or within, IMP PMID:14561401
- SCR (GRAS family transcription factor): acts upstream of or within, IMP PMID:10631180 | involved in, IBA
- SHR (GRAS family transcription factor): acts upstream of or within, IMP PMID:10850497 | involved in, IBA
- TRN1: acts upstream of or within, IMP PMID:10887093
- TRN2 (Tetraspanin family protein): acts upstream of or within, IMP PMID:10887093

Further genes annotated to more specific terms (20):
- ABCB19 (ATP binding cassette subfamily B19)
- AIL5 (AINTEGUMENTA-like 5)
- AIL6 (AINTEGUMENTA-like 6)
- AIL7 (AINTEGUMENTA-like 7)
- AT1G16510 (SAUR-like auxin-responsive protein family)
- AT2G18490 (C2H2-like zinc finger protein)
- AT2G46640 (NAD-dependent protein deacetylase HST1-like protein)
- AT3G26610 (Pectin lyase-like superfamily protein)
- AT5G02460 (Dof-type zinc finger DNA-binding family protein)
- CTF7 (protein CTF7)
- DOF2.4 (DNA binding with one finger 2.4)
- DOF6 (Dof-type zinc finger DNA-binding family protein)
- HCA2 (Dof-type zinc finger DNA-binding family protein)
- OBP2 (Dof-type zinc finger DNA-binding family protein)
- PHOT1 (phototropin 1)
- RPK1 (receptor-like protein kinase 1)
- RPK2 (receptor-like protein kinase 2)
- SIEL (ARM repeat superfamily protein)
- SRD2 (snRNA activating complex family protein)
- TMO6 (TARGET OF MONOPTEROS 6)
